# regulation of lipid transport

Organism: Homo sapiens
Source: Harmonizome dataset GO Biological Process Annotations 2023
Set type: biological process
Association: gene-biological process associations from curated gene annotations
Measurement: association by literature curation

Any process that modulates the frequency, rate or extent of the directed movement of lipids into, out of or within a cell, or between cells, by means of some agent such as a transporter or pore. (Gene Ontology, GO_0032368)

Genes (11):
- PPARA (peroxisome proliferator activated receptor alpha)
- SURF4 (surfeit 4)
- NR1H2 (nuclear receptor subfamily 1 group H member 2)
- ENPP7 (ectonucleotide pyrophosphatase/phosphodiesterase 7)
- ITGAV (integrin subunit alpha V)
- LRP1 (LDL receptor related protein 1)
- NR1H3 (nuclear receptor subfamily 1 group H member 3)
- SAR1B (secretion associated Ras related GTPase 1B)
- PRKN (parkin RBR E3 ubiquitin protein ligase)
- DISP3 (dispatched RND transporter family member 3)
- ITGB3 (integrin subunit beta 3)

Link: http://amigo.geneontology.org/amigo/term/GO_0032368
